# ZNF497 (zinc finger protein 497)

Organism: Homo sapiens
Source: ChEA3 tissue library, cervix
Content: genes co-expressed with the factor in samples of this tissue

Co-expressed genes (300):
AK8, ZNF837, GYS1, OPRL1, INTS15, GIT1, ZNF784, ZNF524, PRKCG, ATF5, BORCS8-MEF2B, C17orf100, FRS3, XKR8, R3HDM4, PARD6A, PAQR4, TMEM221, IZUMO4, GARIN5A, ZNF653, SLC45A3, RNF208, TMEM121, PRMT1,
ZNF48, CCNB3, SAMD10, PAGR1, VSIG10L, TMCC2, CPLANE2, BOK, PRR14, NFKBIL1, TSC22D4, ZNF768, PIM1, PHETA1, AGPAT2, SMPD2, HMGA1P8, ANKRD24, FAM241B, SNX33, TCF3, CLDN9, KCTD5, LYPLA2, SRMS,
PDGFB, CDPF1, SPINDOC, PPP6R1, SHISA7, DKKL1, ANGPTL6, PRKAR1B, NUDT18, GNMT, HHLA1, SCAMP2, WDR18, ZNF581, JOSD2, SAMD1, FBXL16, GDI1, CPTP, B4GALT7, ANKS6, TAB1, CD2BP2, FO538757.1, TMEM259,
MPG, SCNN1D, TMEM164, SYDE1, HYI, RASGEF1C, AGPAT1, BTBD2, BRME1, ADCK2, MAPKAPK3, MRPL28, MESP1, HSD17B1P1, CDK5R2, RP11-435F17.3, EPDR1, PLA2G12AP1, CCN5, PNCK, ZNF395, KIAA0319, SPTBN4, FNDC11, KLF16,
IL22RA1, DEPDC7, RUSF1, SLC75A1, RP4-740C4.5, NEURL2, RP4-583P15.15, SCGB3A2, NT5M, RP13-104F24.3, ACD, SLC19A1, TMUB1, RASSF7, RP11-5A19.5, HSFX1, RP11-989E6.13, LRRK1, PCGF2, DMTN, GAPDH, ZBTB12, ING2, SYS1-DBNDD2, NYAP1,
ABHD17C, ANKRD34A, IGLJCOR18, ABTB1, PSMD4P1, ID3, RP11-229P13.27, KCNH5, MEN1, CCR10, TFE3, ALDOA, ZNF672, RPS2, PRSS36, NHLRC4, CFAP184, EMD, SLC41A1, KLK1, AC005943.2, CA9, RAB11FIP5, RAB40C, AGAP3,
PPP1R12C, C19orf73, RAVER1, IPO4, MSLN, CEND1, LSM14A, ADISSP, SF3A2, DNAL4, RP11-242D8.3, MACIR, DCTD, RP11-561C5.4, ZNF229, PYCR1, FOXF2, RUVBL2, LHX2, SERPINF2, DHDH, PFKFB1, WFIKKN1, C8orf58, MMP23B,
ITGA5, TLCD3A, BCKDK, THAP4, WASF1, HMGA1, GTF2H4, KDM3A, ZNF358, FAM53A, DSTNP1, C13orf42, SEZ6L2, PCSK4, GDF1, EEFSEC, RP11-463D19.2, ACTG1, HSPBP1, NOXA1, MAPK7, NPAS1, RELA, MST1R, ACADS,
NSMF, UNC119, IGLV5-52, NMRAL1, S1PR4, SORBS3, RP13-254B10.1, BCAT2, BCL2L12, SSTR5, RHOT1P1, CCDC110, HCG4B, MGAT4B, WBP1LP2, ZBTB4, C16orf96, KLK14, LPAR2, NTS, RRAS, HYAL3, THAP11, SERPINB6, ELK1,
RP11-550F7.1, PIERCE1, MCU, NXPE2, SLC6A10P, CPNE9, UBE2FP1, DVL1, HMG20A, UBQLN4, SLC34A3, RP11-565P22.6, ZFPL1, EEF2, ALX1, RHOC, FOXJ2, FOLR1, CCDC92B, PRR5-ARHGAP8, CDC34, WIZ, TPD52L2, PPDPF, UPF1,
PGAP6, TMPRSS3, PFKL, ALKBH5, FOXC1, ZNF865, MARVELD1, NCLN, GRB7, MRM1, ENO2, FBXL14, APEX2, PFKP, SLC6A8, AC021106.1, DLGAP3, NLRX1, EFNA4, RP4-657E11.10, RIN1, FOXO3, POLR2E, PTPRR, SYNGR4,
PREB, SLC16A8, INTS5, ZNF609, PRSS16, SLC9A2, CST3, PGLS, C1orf226, CDCA7L, PCBD1, RP11-56M3.1, TNK1, ACE2, HES6, TPBG, AC006449.1, AC006449.2, RP5-1022E24.6, IGLON5, MADCAM1, S100A16, ECE2, RHPN2, CCDC61
